# lipid localization

Organism: Bos taurus
Source: Gene Ontology annotations
Aspect: biological process
Evidence codes: ISS sequence or structural similarity

Any process in which a lipid is transported to, or maintained in, a specific location.

Genes annotated directly (1):
- STOML2 (stomatin like 2): involved in, ISS

Further genes annotated to more specific terms (248):
LOC100847317, PITPNA, LOC507550, WNK4, PLSCR4, ATP11A, PRELID2, DRD4, FABP6, APOH, A0AAA9SJ06, PLA2G2D3, ATP8B1, ABCD1, LOC518526, APOA2, PLA2G3, BSP1, CASP6, RBP5, SPART, APOA5, STARD3NL, RELCH, KCNQ1,
TSKU, ABCD2, GLTPD2, PMP2, DRD3, ATP10D, RPS6KB1, LDLR, FABP1, CPT1B, APOL6, CERT1, SLC22A2, APOD, FABP5, SLCO3A1, ABCA13, ATP8A1, BSP5, FABP4, MFSD2A, PITPNB, APOA1, OSBPL2, ATG9B,
ARV1, ANO4, SLC51A, ABCD3, SAR1B, ABCA4, ABCA9, TTPA, ABCA3, PLA2G2C, OSBPL1A, MFSD2B, PITPNM1, BSP3, TCAP, SLC22A9, LOC515697, LOC516849, LOC613966, STAR, PROCA1, ATP8A2, ABCA6, FABP7, PLSCR1,
ABCA16, PHETA2, LOC616782, ATP10A, CRABP2, PLA2G12B, PLA2G2E, NPC1L1, VPS52, LOC112441535, ELSPBP1, XKR6, SLC10A3, ABCB4, ABCA12, APOLD1, APOC3, VPS54, PLSCR5, RBP4, ABCG1, SLC10A2, SERINC2, XKR7, UCP2,
RFT1, SLC2A1, ATG9A, PPARD, PLA2G1B, PLSCR2, ATP8B4, STRA6, CD36, APOA4, RILP, SLC10A6, PITPNM2, ABCB1, FABP9, OSBPL7, SLCO2A1, SLC51B, PRELID3B, LOC507201, ABCC11, ESYT2, SLC27A1, SLC22A7, SLC27A2,
OSBPL3, SPNS2, ARL8B, ABCA5, SLCO4A1, CPTP, CIDEA, ESYT3, GLTP, BLTP3B, ABCA7, ATP9A, PLA2G5, SLC27A3, FABP3, ATP8B3, LOC505078, TRPC5, CRABP1, ESYT1, LOC510193, APOC2, ABCA2, CDC50B, SLC22A11,
PLPPR4, ATP8B2, LOC100299268, ATG2A, ABCA14, OSBPL5, ABCG4, PIP4K2A, MTTP, SCP2, ATP9B, ATP10B, SCARB2, SCARB1, ABCA1, SERINC3, FABP2, VPS4A, LOC540841, DRD2, LBP, LOC112443425, OC90, PDZD8, PLEKHJ1,
A0ABI0NXU3, PITPNC1, XKR8, OSBP, NOS2, SLC22A8, VPS53, LOC536660, XKR4, VAT1, PRELID3A, LOC615045, ABCD4, TMEM63B, PITPNM3, CIDEC, APOB, PCTPC, ABCB11, ABCC2, NPC2, ATP11B, NPC1, LOC521383, SPNS1,
UCP3, SLC22A1, OSBPL6, STARD7, SOAT2, LOC132345588, PLA2G2D4, OSBPL10, ABCG5, OSBPL9, LYN, STARD5, SLC66A2, APOE, VDAC2, SLCO1C1, INHBA, CDC50A, GM2A, LEP, INS, STARD4, PLEKHA8, RBP1, PSAP,
PTCH1, LOC101906939, SPX, VMP1, LOC132345653, PRELID1, LIPG, ATP11C, CPT2, CDC50C, CLPTM1L, CIDEB, TPCN2, FABP12, VPS51, PLA2G2F, SLC22A6, SLC43A3, GRAMD1C, PLSCR3, ANO3, LOC512905, ACE

Identifier: GO:0010876
Synonyms: lipid localisation
Parent terms: is a macromolecule localization
Child terms with annotated genes: lipid transport (248)
